ST6GALNAC1 (Homo sapiens): relations recorded in curated interaction databases

ST6GALNAC1 interacts with CFTR (IntAct) [PMID 35156780]; EEF1A2 (IntAct/BioGRID) [PMID 28514442, 33961781]; EXOSC2 (BioGRID) [PMID 15231747]; VAT1L (BioGRID) [PMID 33961781].